Gene set: DG(24:1n9/0:0/20:4n6)
Species: Homo sapiens
Database: Harmonizome dataset HMDB Metabolites of Enzymes
Link: http://www.hmdb.ca/metabolites/HMDB56272
Set type: metabolite
Association: protein-metabolite associations by manual literature curation
Measurement: association by literature curation

Genes (108):
AGK AKAP13 ARAF ARHGAP29 ARHGAP45 ARHGEF2 ARHGEF28 AWAT1 AWAT2 BRAF CDC42BPA CDC42BPB CDC42BPG CDIPT CDS1 CDS2 CEL CHPT1 CIT DAGLA DAGLB DEF8 DGAT1 DGAT2 DGAT2L6
DGKA DGKB DGKD DGKE DGKG DGKH DGKI DGKK DGKQ GAL3ST1 GMIP KSR1 KSR2 LIPC LIPE LIPF LIPG LPL MOGAT1 MOGAT2 MOGAT3 MYO9B PCYT1A PGS1 PITPNM1
PLCB1 PLCB2 PLCB3 PLCB4 PLCD1 PLCD3 PLCD4 PLCE1 PLCG1 PLCG2 PLCH1 PLCH2 PLCZ1 PLEKHM1 PLEKHM3 PLPP1 PLPP2 PLPP3 PNLIP PNLIPRP1 PNLIPRP2 PNLIPRP3 PNPLA2 PNPLA3 PNPLA4
PRKCA PRKCB PRKCD PRKCE PRKCG PRKCH PRKCI PRKCQ PRKCZ PRKD1 PRKD2 PRKD3 RAF1 RAPGEF2 RASGRP1 RASGRP2 RASGRP4 RASSF1 ROCK1 ROCK2 SGMS1 SGMS2 SLC27A1 STAC3 TNS2
TRPC3 TRPC6 TRPC7 UNC13A UNC13B UNC13C VAV2 VAV3
